Organism: Mus musculus
Source: MSigDB 2026.2.Mm, Mammalian Phenotype Ontology

Members (5):
Agtr2, Mvp, Tbx6, Tlcd3b, Zg16

Gene list: MP_ABNORMAL_PIRIFORM_CORTEX_MORPHOLOGY
any structural anomaly of the subdivision of the laminated olfactory cortex with only three main layers that receive monosynaptic input from the olfactory bulb via the lateral olfactory tract; it is located bilaterally in the ventrolateral forebrain and is commonly divided into anterior and posterior regions
Exact source: MP:0010009
